Organism: Homo sapiens
Source: miEAA, miRWalk GO mature

microRNAs (27):
hsa-let-7c-5p, hsa-miR-1-3p, hsa-miR-122-5p, hsa-miR-124-3p, hsa-miR-125b-5p, hsa-miR-128-3p, hsa-miR-155-5p, hsa-miR-15b-5p, hsa-miR-16-5p, hsa-miR-18a-5p, hsa-miR-192-5p, hsa-miR-204-5p, hsa-miR-20a-5p, hsa-miR-21-5p, hsa-miR-215-5p, hsa-miR-221-3p, hsa-miR-29b-3p, hsa-miR-324-3p, hsa-miR-335-5p, hsa-miR-34a-5p, hsa-miR-484, hsa-miR-503-5p, hsa-miR-615-3p, hsa-miR-760, hsa-miR-92a-3p,
hsa-miR-96-5p, hsa-miR-98-5p

microRNA set: GO0018146 keratan sulfate biosynthetic process
